GO term: carnitine shuttle
Species: Mus musculus
Database: Gene Ontology annotations
Description: The transfer of acyl groups to and from acyl-CoA molecules to form O-acylcarnitine, which can exchange across the mitochondrial inner membrane with unacylated carnitine.
Identifier: GO:0006853
Parent terms: is a long-chain fatty acid transport; is a intracellular lipid transport; is a fatty acid transmembrane transport; is a mitochondrial transmembrane transport
Aspect: biological process
Evidence codes: IEA electronic annotation; IMP mutant phenotype

Genes annotated directly (3):
- Cpt1b (carnitine palmitoyltransferase 1b, muscle): involved in, IMP PMID:18023382; IEA
- Cpt2 (carnitine palmitoyltransferase 2): involved in, IMP PMID:28916721
- Slc25a20 (solute carrier family 25 (mitochondrial carnitine/acylcarnitine translocase), member 20): involved in, IMP PMID:24969106
